Organism: Homo sapiens
Source: DisGeNET, all sources
Class: Disease or Syndrome

Score 0.3 or more (1):
OPN1MW

Score 0.1 to 0.3 (2):
- HLA-DPB1 (major histocompatibility complex, class II, DP beta 1)
- MAPT (microtubule associated protein tau)

Score below 0.1, mostly text-mined (89):
TNF, HLA-DRB1, AKT1, APOE, TGFB1, TARDBP, TRPV2, RBM45, C9orf72, OPN1MW2, OPN1MW3, ANXA6, APP, ARSA, ATM, BAX, CDK2, CEL, CHAT, CCR5, CRK, MAPK14, CTLA4, ACE, CFD,
EGFR, PTK2B, FCGR3A, FCGR3B, MTOR, GABPA, GLDC, GPT, HLA-DQB1, HSPA5, IGHE, IL1A, IL2, IL9R, LAMP1, SMAD4, MOBP, MSMB, NEFL, NFE2L2, NOS1, NSF, MAPK1, MAPK3, PSPN,
PSPH, REG1A, RELA, ROCK1, SNCA, STXBP3, SYT1, TH, TNR, TP53, WAS, AIMP2, IL18R1, ADIPOQ, GRAP2, ROCK2, EBI3, RIDA, AHSA1, SLC27A5, CIT, ZHX2, LMOD1, PRDX5, RNF19A,
POLDIP2, RMDN1, RMDN3, SYBU, BTNL2, MRS2, GORASP1, WNK1, PARP9, UBASH3B, PLXNA4, SPECC1, BPIFA2, RMDN2

Disease: Deuteranomaly
UMLS: C3887938
